Gene list: PC(22:6(4Z,7Z,10Z,13Z,16Z,19Z)/22:4(7Z,10Z,13Z,16Z))
Species: Homo sapiens
Database: Harmonizome dataset HMDB Metabolites of Enzymes
Link: http://www.hmdb.ca/metabolites/HMDB08745
Set type: metabolite
Association: protein-metabolite associations by manual literature curation
Measurement: association by literature curation

Genes (77):
ABCB4, APOA5, ARFGAP1, ATP10A, ATP10B, ATP10D, ATP11A, ATP11B, ATP11C, ATP8A1, ATP8A2, ATP8B1, ATP8B2, ATP8B3, ATP8B4, ATP9A, BDH1, CEPT1, CHKA, CHPT1, CLC, LCAT, LPCAT1, LPCAT2, LPCAT3,
LRAT, LYPLA1, LYPLA2, MOGAT2, PCTP, PCYT1A, PCYT1B, PEBP1, PEBP4, PEMT, PITPNA, PITPNB, PITPNM1, PITPNM2, PITPNM3, PLA2G10, PLA2G12A, PLA2G12B, PLA2G15, PLA2G1B, PLA2G2A, PLA2G2C, PLA2G2D, PLA2G2E, PLA2G2F,
PLA2G3, PLA2G4A, PLA2G4B, PLA2G4C, PLA2G4D, PLA2G4E, PLA2G4F, PLA2G5, PLA2G6, PLB1, PLCD3, PLD1, PLD2, PLD3, PLD4, PLD6, PLSCR1, PLSCR2, PLSCR3, PLSCR4, PLSCR5, PLTP, PNPLA6, PTDSS1, SCGB1A1,
SGMS1, SGMS2
